Emeso, Embryos
Mus musculus, singleCellBase

Papers: Molecular recording of mammalian embryogenesis
Tissue: Embryos

Markers, PMID 31086336 (3):
Bmp4 Foxf1 Plagl1
